Set: MP:0006058 decreased cerebral infarction size
Species: Mus musculus
Database: Enrichr library MGI Mammalian Phenotype 2017
Set type: genes associated with a phenotype

Genes (26):
Herpud1, F12, Pla2g4a, Egr1, F11, Nos1, Ucp2, Hsph1, C3, Dapk1, Cd40, Itgam, Cd40lg, Il18, Olfm1, Nox4, Nos2, Cx3cl1, Apoe, Adora2a, Tlr2, Gpx3, Ptgs2, Ppif, Tlr4,
Pld1
